# substance P receptor binding

Organism: Macaca mulatta
Source: Gene Ontology annotations
Aspect: molecular function
Evidence codes: IBA biological aspect of ancestor

Binding to a substance P receptor.

Genes annotated directly (1):
- TAC1 (tachykinin precursor 1): enables, IBA

Identifier: GO:0031835
Synonyms: neurokinin-1 receptor binding
Parent terms: is a neurokinin receptor binding
